GO term: progesterone 21-hydroxylase activity
Species: Canis lupus familiaris
Database: Gene Ontology annotations
Description: Catalysis of the reaction: O2 + progesterone + reduced [NADPH--hemoprotein reductase] = 21-hydroxyprogesterone + H+ + H2O + oxidized [NADPH--hemoprotein reductase].
Identifier: GO:0106309
Parent terms: is a steroid 21-monooxygenase activity
Aspect: molecular function
Evidence codes: IEA electronic annotation; ISS sequence or structural similarity

Genes annotated directly (1):
- CYP21A2 (cytochrome P450c21): enables, IEA; ISS
